Organism: Schizosaccharomyces pombe
Source: Gene Ontology annotations
Aspect: biological process
Evidence codes: IBA biological aspect of ancestor; IEA electronic annotation; ISS sequence or structural similarity

Genes annotated directly (2):
- srs1 (serine--tRNA (Ser) ligase Srs1): involved in, IEA; ISS; IBA
- dia4 (serine--tRNA (Ser) ligase): involved in, IEA

GO term: seryl-tRNA aminoacylation
The process of coupling serine to seryl-tRNA, catalyzed by seryl-tRNA synthetase. The seryl-tRNA synthetase is a class-II synthetase. The activated amino acid is transferred to the 3'-OH group of a serine-accetping tRNA.
Identifier: GO:0006434
Parent terms: is a tRNA aminoacylation for protein translation
Child terms with annotated genes: mitochondrial seryl-tRNA aminoacylation (1)
